uridine transmembrane transport
Danio rerio, Gene Ontology annotations

The directed movement of uridine, uracil riboside, across a lipid bilayer, by means of some agent such as a transporter or pore.

Identifier: GO:0015862
Parent terms: is a pyrimidine nucleoside transport; is a pyrimidine-containing compound transmembrane transport; is a nucleoside transmembrane transport
Aspect: biological process
Evidence codes: IBA biological aspect of ancestor; IEA electronic annotation

Genes annotated directly (2):
- slc29a1b (solute carrier family 29 member 1b): involved in, IEA
- slc29a2 (solute carrier family 29 member 2): involved in, IBA
